Organism: Mus musculus
Source: MSigDB 2026.2.Mm, Mammalian Phenotype Ontology

Members (397):
Sfrp4, Zp1, Ambp, Sox8, Taf7l, Agtpbp1, Map3k2, Nsmf, Cd24a, Slx4, Selenop, Ccs, Astl, Polr3h, Nr2f2, Fanca, Knstrn, Grem2, Tmem263, Xkr8, Spink2, Pate4, Ncoa3, Cbs, 4930590J08Rik,
Oprm1, Erp29, Ccnb2, Znhit3, Gmcl1, Mrnip, Hba-x, Nf1, Prkaa1, Bmp2, Hook1, Foxn1, Oxtr, Rhbdf2, Sycp3, Tekt4, Ak9, Slc13a1, Nkd1, Akt1, Mir202, Npepps, Gnrhr, Aqp4, Serpinc1,
Ophn1, Cftr, Arid4a, Lamp2, Pla2g4a, Exosc10, Npm2, Greb1, Spaca4, Atp8b3, Patl2, Hsf2, Sgta, Sppl2c, Nos3, Plag1, Nos2, Helq, Pla2g3, Cd59b, Nr1d1, Cd9, Nlrp4f, D6Ertd527e, Wipf3,
Eif4h, Rap1b, Faap20, Sult1e1, Mpp1, Lpar3, Alppl2, Srd5a1, Ncoa2, Alkbh1, Trim32, Crybb2, Smad5, Pah, Cacna1a, Cibar1, Tex44, Camk4, Xrcc6, Hsd17b1, Insl6, Pappa, Strbp, Esr2, Pex7,
Zc3h14, Atp7a, Pfn3, Adamts1, Csf1, Cyp2j5, Trp53bp1, Mettl23, Bmp4, Cobl, T, Aplnr, Rad21l, Gabrd, Fes, Fau, Aldh2, Per1, Lancl1, Cebpa, Phb2, Stx2, Npffr2, Nfatc3, Gas2,
Ahr, Pde4d, Pomgnt1, Setd3, Hoxa10, Dll3, Tent5b, B3gnt5, Gja1, Lrpap1, Nhlh2, Mgrn1, Lin28a, Hmces, Best1, Zfp42, Gpr149, Mitf, Dse, Igfals, Nherf1, Top3b, Mmp12, Tppp2, Ifng,
Npr2, Cxcl14, Trpc5, Acrbp, Hsf2bp, Gpr3, Naa10, Chst15, Igfbp7, Fus, Ptprs, Pttg1, Tsn, Kit, Adcyap1, Csf2, Ghrh, Leat1, Alkbh5, Npffr1, S1pr3, Fzd1, Smarcad1, Gdf5, Inka1,
Vegfa, Mrc1, Rbm44, Rem2, Prss50, Rad23b, Pot1a, Ceacam10, Panx3, Aqp8, Asb4, Otx2, Ica1l, Gt(ROSA)26Sor, Pramel1, Kpna7, Cdh23, Mep1b, Epha4, Tgfbr3l, Tns1, Upk1a, Pank2, Asph, Acadl,
Trim66, Muc16, Clspn, Chst8, Ppp5c, Galt, Inha, Kpna1, Zbed3, Rad50, Cln8, Anxa7, Dmd, Brip1, Tert, Eif2s2, Ace, Sod1, Nrg2, Smc6, Mfge8, Ndufs6, Igf2r, Ptx3, Ap3b1,
Fst, Gba2, Lztfl1, Fhl2, Atat1, Cd320, Ip6k3, Fkbp4, Dlk1, Magel2, Cul4a, Csl, Tpst1, Celf1, Fancc, Wnt6, Timp1, Canx, Ctnnb1, Tssk4, Sulf2, Usp2, Stk35, Nr2c2, Dnah11,
Gpd2, Ghr, Lbh, Gprc6a, Efna5, Ube3a, Pole4, Slc2a3, Xrcc5, Arsb, Smad7, Baz1b, Gabra1, Tac2, Myc, Pdgfd, Ptp4a2, Mdc1, Fam170a, Nfkb2, Trim28, Adra1b, S1pr2, Thra, Safb,
Ncoa6, Ptpn11, Bmp15, Tnp2, Usp29, Parp1, Scaper, Col1a1, Clxn, Pin1, Ttc21a, Ptger2, Trex1, Ube2q1, Apela, Mark2, Catsperz, Mos, Gcgr, Rnf141, Oca2, Mtf2, Per2, Khdrbs3, Ezhip,
Tex19.1, Ercc6l, Tsx, Aurkc, Pa2g4, Efemp1, Ar, Npy1r, Mmp9, Tcf23, Oprk1, Pcsk4, Rnf168, Kitl, Enkur, Clic4, Eif2ak4, Oas1d, Ttll5, Tmco1, Tiparp, Lipc, Etnk2, Tnp1, Gsta4,
Ptk2b, Kcnma1, Rnf111, Cpeb3, Atxn2, Khdc3, Grhl2, Edaradd, Ywhae, Nsun7, Cdc14b, Atp2a2, Rad51c, Acsl4, Frem2, Cox6b2, Prl7d1, Shcbp1l, Hoxa11, Ramp2, Akap1, Cask, Mak, Hmmr, Adcy3,
Irs4, Snai2, Wwtr1, Nlrp2, Nxf2, Chrna7, Sgms1, Sycp2l, Chst10, Bub1, Ropn1, Il11ra1, Ptgs2, Slc35c1, Insm2, F10, Nkd2, Csgalnact1, Cd46, Tcl1, Tsix, Rnf8, Fshr, Tcfl5, Akr1c18,
Spred2, Slc2a8, Hexa, Bcl2l1, Cables1, Traf4, Tet1, Mbd2, Mir505, Terc, Gpx4, Ifitm5, Insl5, Mep1a, B4galt1, Eqtn, Sycp2, Dnah17, P2rx1, Wee2, Thbs1, Mtdh

Gene list: MP_ABNORMAL_LITTER_SIZE
deviation from the normal number of live born pups in a litter
Exact source: MP:0001933
